Disease: familial hypercholanemia 1
Species: Xenopus laevis
Database: Alliance of Genome Resources disease annotations
Description: A steroid inherited metabolic disorder characterized by elevated concentrations of bile acids (usually conjugated), itching, and fat malabsorption, leading to poor overall growth and deficiencies of fat-soluble vitamins that has material basis in homozygous mutation in the TJP2 gene on chromosome 9q21.
Identifier: DOID:0061181
Synonyms: FHCA1
Parent terms: is a autosomal recessive disease; is a Familial Hypercholanemia
Evidence codes: IEA electronic annotation

Associated genes (2):
- tjp2.L (tight junction protein 2 L homeolog): implicated via orthology, IEA based on TJP2 (Hsa)
- tjp2.S (tight junction protein 2 S homeolog): implicated via orthology, IEA based on TJP2 (Hsa)
